plasma membrane raft assembly
Mus musculus, Gene Ontology annotations

The aggregation, arrangement and bonding together of a set of components to form a plasma membrane raft.

Identifier: GO:0044854
Parent terms: is a membrane raft assembly; is a plasma membrane raft organization
Child terms with annotated genes: caveola assembly (8)
Aspect: biological process
Evidence codes: IEA electronic annotation; IMP mutant phenotype; ISO sequence orthology

Genes annotated directly (2):
- Emp2 (epithelial membrane protein 2): involved in, IMP PMID:31550239
- Flot1 (flotillin 1): involved in, IEA; ISO

Further genes annotated to more specific terms (7):
Cav1, Cav2, Cav3, Col6a1, Ilk, Iqgap1, Pacsin2
